Organism: Homo sapiens
Source: Alliance of Genome Resources disease annotations
Evidence codes: IAGP association of genotype and phenotype; IEA electronic annotation

Associated genes (1):
- DCLRE1C (DNA cross-link repair 1C): implicated via orthology, IEA based on Dclre1c (Mmu) | implicated, IAGP

Disease: severe combined immunodeficiency with sensitivity to ionizing radiation
A severe combined immunodeficiency characterized by being T cell-negative, B cell-negative and natural killer cell-positive with sensitivity to ionizing radiation and that has material basis in mutation in the DCLRE1C gene on chromosome 10p13.
Identifier: DOID:0090012
Synonyms: artemis deficiency; Athabaskan severe combined immunodeficiency; RS-SCID; SCIDA; SCID, Athabascan type; SCID, Athabaskan type
Parent terms: is a autosomal recessive disease; is a severe combined immunodeficiency
